SYBU
Homo sapiens, Enrichr library BioPlex 2017

Set type: proteins that physically interact with the named protein or belong to its complex
Resource: http://bioplex.hms.harvard.edu/

Genes (11):
- BICD1 (BICD cargo adaptor 1)
- BLOC1S2 (biogenesis of lysosomal organelles complex 1 subunit 2)
- CEP162 (centrosomal protein 162)
- CLASP1 (cytoplasmic linker associated protein 1)
- DTNBP1 (dystrobrevin binding protein 1)
- MIS18A (MIS18 kinetochore protein A)
- MTARC2 (mitochondrial amidoxime reducing component 2)
- SNAPIN (SNAP associated protein)
- SNPH (syntaphilin)
- TPH2 (tryptophan hydroxylase 2)
- TRAF7 (TNF receptor associated factor 7)
